microRNA set: AACGAAA
Species: Rattus norvegicus
Database: miEAA, miRBase Seed family mature

microRNAs (1):
- rno-miR-191b
